# Vein of Galen aneurysm

Organism: Homo sapiens
Source: DisGeNET, all sources
Class: Disease or Syndrome

Score 0.3 or more (1):
- EPHB4 (EPH receptor B4)

Score 0.1 to 0.3 (3):
- EDN1 (endothelin 1)
- GNAI3 (G protein subunit alpha i3)
- PLCB4 (phospholipase C beta 4)

Score below 0.1, mostly text-mined (2):
ENG, SMARCA1

UMLS: C0431420
